Disease: syndromic microphthalmia 13
Species: Xenopus laevis
Database: Alliance of Genome Resources disease annotations
Description: A syndromic microphthalmia characterized by colobomatous microphthalmia, microcephaly, short stature, and psychomotor retardation that has material basis in mutation in the HMGB3 gene on chromosome Xq28.
Identifier: DOID:0111811
Synonyms: colobomatous microphthalmia with microcephaly, short stature, and psychomotor retardation; MAINE MICROPHTHALMOS; MCOPS13; X-linked colobomatous microphthalmia-microcephaly-intellectual disability-short stature syndrome
Parent terms: is a X-linked monogenic disease; is a syndromic microphthalmia; is a microcephaly
Evidence codes: IEA electronic annotation

Associated genes (2):
- hmgb3.S (high mobility group box 3 S homeolog): implicated via orthology, IEA based on HMGB3 (Hsa)
- hmgb3.L (high mobility group box 3 L homeolog): implicated via orthology, IEA based on HMGB3 (Hsa)
